Organism: Homo sapiens
Source: miEAA, NPInter mature

microRNAs (24):
- hsa-miR-5590-3p
- hsa-miR-335-3p
- hsa-miR-34a-3p
- hsa-miR-29b-2-5p
- hsa-miR-24-2-5p
- hsa-miR-4282
- hsa-miR-205-3p
- hsa-miR-96-5p
- hsa-miR-655-3p
- hsa-miR-32-3p
- hsa-miR-1912-3p
- hsa-miR-182-3p
- hsa-miR-199a-3p
- hsa-miR-197-3p
- hsa-miR-6835-3p
- hsa-miR-222-3p
- hsa-miR-199b-3p
- hsa-miR-3129-5p
- hsa-miR-142-3p
- hsa-miR-1305
- hsa-miR-369-3p
- hsa-miR-4284
- hsa-miR-377-3p
- hsa-miR-597-5p

microRNA set: FGFR1OP2
